# PRALICIGUAT

Organism: Homo sapiens
Source: DGIdb

Targets (5):
- GUCY1A1 (guanylate cyclase 1 soluble subunit alpha 1): activator; ChEMBL
- GUCY1A2 (guanylate cyclase 1 soluble subunit alpha 2): activator; ChEMBL
- GUCY1B1 (guanylate cyclase 1 soluble subunit beta 1): activator; ChEMBL
- GUCY1B2 (guanylate cyclase 1 soluble subunit beta 2 (pseudogene)): activator; ChEMBL
- UGCG (UDP-glucose ceramide glucosyltransferase): TTD
